Gene set: Abnormal Social/Conspecific Interaction Behavior MP:0002557
Species: Mus musculus
Database: Enrichr library MGI Mammalian Phenotype Level 4 2024
Set type: genes associated with a phenotype
Resource: http://www.informatics.jax.org/

Genes (43):
Ntan1, Arsk, L1cam, Edn3, Kalrn, Camk2a, Cadps2, Rorb, Vrk3, Ehmt1, Cnr1, Caskin1, Lgals3, Tbr1, Septin5, Maoa, Tbx1, Brd7, Dvl1, Disc1, Jakmip1, Akr1c6, Grin1, En2, Syngap1,
Cbarp, Gabrb3, Ank2, Myt1l, Grin2b, Slc6a1, Ar, Nbea, Shank3, Oxt, Spata13, Lsamp, Rtn4r, Gstm1, Grin3b, Lgals1, Chd8, Dlgap4
